positive regulation of blood-brain barrier permeability
Xenopus tropicalis, Gene Ontology annotations

Any process that increases blood-brain barrier permeability, the quality of the blood-brain barrier that allows for a controlled passage of substances (e.g. macromolecules, small molecules, ions) into and out of the brain.

Identifier: GO:1905605
Synonyms: positive regulation of BBB permeability; positive regulation of blood/brain barrier permeability; up-regulation of BBB permeability; up-regulation of blood-brain barrier permeability; up-regulation of blood/brain barrier permeability; upregulation of BBB permeability
Parent terms: is a positive regulation of vascular permeability; is a regulation of blood-brain barrier permeability
Aspect: biological process
Evidence codes: IBA biological aspect of ancestor

Genes annotated directly (3):
- tjp1 (tight junction protein 1): involved in, IBA
- tjp2 (tight junction protein 2): involved in, IBA
- tjp3 (tight junction protein 3): involved in, IBA
